Organism: Xenopus laevis
Source: Gene Ontology annotations
Aspect: biological process
Evidence codes: IEA electronic annotation

Genes annotated directly (1):
- p2rx7.L (purinergic receptor P2X, ligand gated ion channel, 7 L homeolog): acts upstream of or within, IEA

Further genes annotated to more specific terms (70):
atp10a.L, atp10b.L, atp11a.L, atp11a.S, atp11b.L, atp11c.L, atp11c.S, atp8a1.L, atp8a1.S, atp8b1.S, atp8b3.L, atp8b4.L, atp8b4.S, atp9b.L, calhm1.L, calhm1.S, calhm2.L, calhm2.S, calhm3.L, calhm3.S, calhm4.L, calhm4.S, calhm5.S, calhm6.L, cptp.L,
lrrc8e.L, mfsd2a.L, mfsd2a.S, mfsd2b.L, pitpna.L, pitpna.S, pitpnb.2.L, pitpnb.L, pitpnb.S, pitpnc1.L, pitpnm2.L, plscr1.L, plscr2.S, plscr3.L, plscr4.L, slc17a9.L, slc17a9.S, slc25a23.L, slc25a24.L, slc25a24.S, slc25a32.L, slc25a36.L, slc25a36.S, slc25a4.L, slc25a4.S,
slc25a42.S, slc25a47.L, slc25a5.L, slc25a5.S, slc33a1.L, slc33a1.S, slc35a1.L, slc35a1.S, slc35a2.L, slc35a2.S, slc35a3.2.L, slc35a3.2.S, slc35a3.L, slc35a4.S, slc35a5.L, slc35a5.S, slc35d4.L, slc37a2.L, triap1.L, triap1.S

GO term: organophosphate ester transport
The directed movement of organophosphate esters into, out of or within a cell, or between cells, by means of some agent such as a transporter or pore. Organophosphate esters are small organic molecules containing phosphate ester bonds.
Identifier: GO:0015748
Parent terms: is a transport
Child terms with annotated genes: nucleotide transport (25); hexose phosphate transport (1); nucleotide-sugar transmembrane transport (11); coenzyme A transport (1); phospholipid transport (31); fatty-acyl-CoA transport (2)
